Transcription factor: HOXA13 (homeobox A13)
Species: Homo sapiens
Database: DoRothEA, low-confidence levels D and E
Confidence scale: A (highest, curated) to E (lowest, predicted from motifs or co-expression)

Confidence E, positive mode of regulation (694):
OR52N4, LBHD1, DOCK9, STIL, BCAS1, CNBD1, DEFB125, FBF1, DUOXA2, PCDHB5, ANO2, RPS19, THBS1, ABI2, BMP10, RNF220, CYP2E1, SPEN, BEND6, ENOX1, DDX39A, OSBP, TMEM201, SLC4A4, CTSG,
ILF2, EPB41L1, KRTAP9-1, CHST10, BTBD3, UBD, FEZ2, ZNG1E, PRB2, C2, EBLN1, C5orf24, MARK3, HOXB9, COMMD5, ELF2, SEPTIN4, ZNF513, KIF12, IL19, IFRD1, JAG1, ABHD3, SPACA7, COLGALT2,
PSD3, MYCBP2, CCDC88C, PTH, YIPF4, SERPINA7, CARD10, ANKRD40, CBY2, SVBP, CFAP69, MORN1, HOXD13, TXNRD3, SRGAP3, AMZ1, CLEC4D, RTN3, DNM2, RABGAP1L, THEMIS, SETD4, SGIP1, HGSNAT, MAP2K1,
HOMEZ, CXCL8, RUNX1T1, ZNF98, ZNF239, JAKMIP2, LGR6, C2CD2, SUB1, SLCO1B1, DIS3L2, TNFRSF21, PYCARD, STON2, KCNJ15, FAM86B1, SERINC1, STRC, DCTN5, MCHR2, FLRT3, IMPDH2, SERPINB11, ACADM, DHX15,
ACACA, MROH6, CNTN4, AZI2, FAM131A, DUS4L, LGALS4, OR5K2, MRO, TNFRSF11A, SEMG2, ABCB5, DDX19B, SLC9B1, ITPRID2, CDR2L, HOXC13, ZC3H11D, SLC51A, DPPA4, DYNC1H1, PPDPFL, CUX2, XDH, FBXL22,
CR1, KIF13B, GRIPAP1, RAD51AP2, KRTAP8-1, SPPL2C, OPA3, ANKFY1, MITF, TCF4, DIXDC1, FARSB, CEMIP2, POU3F4, TPTE2, NRXN3, TSPAN18, HDAC9, C19orf53, PABPC4L, GUCY2C, GLRX3, OR4A5, DSCR4, SPATA31D1,
ZNF713, MLST8, PRDM15, MTHFD2L, DDX42, CENPL, BOK, ATP6V1E1, TAF1A, ABL2, IL23R, THSD7A, NINL, NEK11, LGI4, PBRM1, MID2, RADIL, MAEA, DMPK, GBF1, CFB, SERINC4, ZIC3, MVK,
NCEH1, HACD3, SRPK2, OR2A14, EVI2B, MUC17, NFIA, SPINK8, TGFBRAP1, RAB5B, CAPN2, USP6NL, RIT2, GPD2, OR13C3, ADRA1B, PKDREJ, ANKS1B, ZGRF1, SIM1, ANKRD36B, GREB1, RALGAPA2, XPR1, ASXL1,
IARS2, KRR1, ITGB2, AWAT2, KAT14, LIPA, CDK2AP1, MED19, CCDC70, HOXA10, IL33, MRTFB, E2F5, GLB1L3, ALAS2, LYZL4, PLPPR1, RAI14, ZNF718, STIM1, ASPM, TMEM109, VPS13C, SNX4, GPALPP1,
OR5AC2, IL32, PLEK, LRRN4, GORASP1, AMY1B, ZNF547, PAIP2B, NAT10, IDO1, AACS, FRYL, RCAN1, ELAC2, MRPL57, CDKN2A, ISX, C1orf94, AKR1C2, ACCSL, SCAND1, LAPTM4A, STRIP2, REEP3, CTNNAL1,
TMPRSS11B, APOL3, SULF1, PDCL, CSN3, TCEAL1, PCTP, MYEF2, SRRM1, OR6C68, C10orf67, NDUFB6, DNPEP, OR52L1, SLF1, CEP290, DEFB118, ARHGAP11B, STAM, COQ7, NFATC2IP, PGLYRP2, N4BP2L2, HCRT, RBBP8,
GARIN6, SPZ1, EPM2AIP1, PMP22, GLUL, ZNF711, SERPINE2, CRPPA, FANCM, SERPINB4, UNCX, SEC16B, SLC45A3, A1CF, HOXB13, APCS, USP40, HPS4, OR2D2, RSPO2, NDN, PKD1L2, CHD9, HOXA9, CAAP1,
OR1K1, ECT2L, SLC22A5, ZNF681, STARD13, FXYD7, DNMT1, SMIM8, SEL1L3, SPATA31D4, ADAM30, BDNF, NUFIP1, RFPL1, GFM1, PRKAG2, POLL, BAG6, OR1E1, PRKCZ, ASF1B, OPRPN, NOVA1, ARHGAP32, PARPBP,
NEB, ZNF41, KRIT1, SRBD1, RPS4Y2, ELK4, IL26, TMX2, RBM4, ATRIP, NFE4, BPIFA3, ZNF512B, LRRC37A3, CNTNAP5, ALPK1, ALDH8A1, KIF3A, AKR1C3, GK2, DARS2, ELMO2, PPP1R12B, SOX6, ZBTB7C,
LCA5, RPTN, HDGF, OAS3, ZMIZ2, PLOD3, SLC5A12, OR10H4, SNX29, OR5D13, ADAM28, LRRC69, PLAGL1, AP5S1, RNF113B, ATM, BMP4, NUDT12, OR51F1, MYH11, ANP32D, NEDD4, SHOX2, IL11RA, SERPINB3,
ZIC5, ACTA2, CYRIB, CLIC5, OR13C2, NRXN1, TAS2R5, HHAT, NOD1, PTPRQ, LNX1, ZNF48, CHIC1, SLFN12L, ENPP5, RHOBTB1, KRT83, SPMAP2, RCHY1, COL14A1, TAF3, ZNF691, HEPH, DEFB134, MED14,
SEC22A, ERMARD, LTBP4, LINGO3, PRR34, NOXRED1, ANKRD30A, ATP2C2, TRPM3, SSUH2, CXorf51B, SLC7A2, KLHL32, AARS1, IQCF3, ZEB1, MTUS1, H2AZ2, GZMB, RPRD1B, PTPRB, PLK5, LTA4H, BRWD3, TRIO,
BRS3, ZSCAN2, ASPA, EXOC4, DIP2B, COLQ, UGT2B10, GOLGA5, ELL3, ADAM17, PDE4D, CLCF1, PALB2, PBK, NSA2, HEXA, TOX, FAM50A, SLC35A1, NET1, DEFB123, TEAD2, OR6C6, TFIP11, PPP1R1C,
ADGRE2, VN1R4, NF1, DCDC1, DKKL1, TDRD3, COG5, DNAJB5, PTK7, NAIF1, TEKT5, CHN2, DMD, FHAD1, PHAX, TICRR, ESCO2, SELP, SKA1, PRSS12, PLEKHS1, CELF6, MROH7, AVPR1B, PROK1,
BCORL1, WDFY3, CLC, FRK, SCMH1, ATP5F1B, OR11H6, MCMBP, ATOH1, PNMA5, WBP1L, H2BC9, KIAA0825, PCM1, SEPSECS, PPM1K, HLA-F, OLFM3, ERCC1, PPOX, IGF2BP3, ZNF280B, COQ9, ARL17B, NPS,
ZNF839, LRRC37A, DYDC2, CEP192, LEF1, PPP1R2C, GFOD1, UTY, CLDND1, XXYLT1, OR5T3, HOXC11, SIX6, AMPH, ADAM2, PPP3CC, COX18, OR13C5, SUGT1, HOXA11, GPBP1L1, VOPP1, BDP1, IER3, PSKH1,
ZNF875, RSRC2, MON2, TNPO3, OTOP2, CACNA1D, RAD17, NICN1, MSRA, ALCAM, ECHDC1, ZMYM2, EPHA7, CENPC, GYPB, ADGRF3, RSPO1, CDH22, TJP2, HDAC4, DEFB108B, DUOXA1, FAM13C, SEMA4D, NDFIP1,
EPB41L2, BAK1, LOX, CACNB1, OR14A16, HPGDS, GALNT12, CFHR5, CYLC1, SLC4A8, CLGN, ATP13A5, PADI3, SIGLECL1, RSRC1, BIRC2, FHL2, OR52A1, ESRRG, DLG5, TAOK3, PDC, CUL4B, SGCZ, FBXO27,
UBAP2, G6PC2, SRSF8, LHX3, CFAP92, ASTN1, MMAB, ZNF550, CDH26, ZNF215, SYNRG, ACVR1, SOX4, MBTPS2, ZFP82, AURKB, WRN, CRIPAK, TMEM150B, TYSND1, EBF4, KRT81, ST8SIA6, TESK2, ZNF517,
TAFA1, GMPS, GJA8, NRBP2, SRR, AADAT, SWT1, POLH, KRTAP22-1, SYTL5, HTR3B, OR2T6, SLC35A3, C3orf22, CPB1, HYPK, PSME4, STK31, HEMGN, DMRTC2, OR5D14, BAP1, ACSL1, CAPN9, ERG,
PTPN4, PTPRN, CGGBP1, LSMEM1, LRRC8B, H3C7, BRD3, RALGAPA1, BAZ1A, UGT1A7, DND1, CTTNBP2, TBCK, TBX22, GYPE, ZNF595, COP1, FBXO4, AKR1C1, MOBP, BLZF1, RTN1, WEE1, SLC17A4, PLEKHM3,
CTSV, DLG2, SPATA31D3, SLC25A25, TFAP2A, KLK3, ZNF283, ABTB3, IL10RB, LY86, SEPHS2, CCDC7, FCRL2, CCNB3, CST9L, NBEAL1, SRSF11, UNC93A, SLC25A37, UGT3A1, CACNA1A, ITGB6, MEIS2, MGST3, NFIB,
ABCC1, ENTREP1, NPLOC4, GMPPA, ZMIZ1, NRXN2, OS9, FN1, HS6ST2, AANAT, DEPDC5, SETDB1, GALNT10, NFIX, SPART, TRAF4, KCTD8, NF2, CEP83
